INSM2 (INSM transcriptional repressor 2)
Homo sapiens, ChEA3 tissue library, cervix

Content: genes co-expressed with the factor in samples of this tissue

Co-expressed genes (300):
MTCO2P15, TDRD9, MTND2P26, MTCO3P15, GPRC6A, KRT81, RP11-811I15.1, AC069282.6, GBX1, AP000350.6, OR5P2, SYCE1, OR5P1P, RP6-191P20.3, MTCO1P15, RFX6, MTATP6P15, DYNC2H1, OR5P3, RP11-30M20.1, RP11-589C21.2, RP11-144O23.22, TCHHL1, AC009310.1, KB-1205A7.1,
SUMO2P2, AC073387.2, TMEM123, EIF1AXP2, RP11-298A10.1, RP11-44N12.4, MRPL57P7, RD3L, RP11-5A11.2, OR5P4P, RP11-601H16.1, RP11-690D19.4, RP11-5A11.1, MYBPHL, AP000619.5, ATP5MC1P5, HEPHL1, RP11-780M14.1, TAS2R39, BOLA3P1, LHX5, OR6V1, RP11-528A10.2, AC114812.10, MTRF1LP2,
PSG1, NONOP2, ZFYVE9P2, PRR30, PSG3, RP11-814E24.3, RP11-44N17.1, OR6L1P, AC010733.5, PSG7, VOPP1, UBBP5, KB-1562D12.3, TEX13B, KB-1269D1.8, CCK, RP11-708H21.1, RPL39P31, KDM5C, APLN, KB-1562D12.2, UGT1A4, CTC-518B2.8, PSG5, RP11-87N3.6,
GRID2IP, PSG11, NFU1P2, DNAJB3P, WTAPP1, RP11-1082L8.1, AC114812.5, UGT1A3, RP11-811O14.1, ASLP1, DDX3P1, AC074367.1, ZNF318, MTCO1P19, SLC2A2, PSG9, SLC9C1, OR12D3, RP1-138B7.4, KB-1517D11.2, IQGAP3, CEACAMP7, RP11-54I5.1, JAG2, RIMS3,
RP1-305G21.1, VGLL1, KLK5, PKD1L1, EGFR, KRT14, ADAMTS16, MTND6P7, ZNF444P1, OR10A6, MKRN5P, POM121L7P, RPL17P11, PSMC1P10, SLC16A2, AC105402.2, RP11-678L1.1, KCNS2, AF196972.3, VTA1P2, THAP12P5, RP11-641C17.4, INHBB, FREM3, PSG6,
YBX1P8, TNS3, UGT1A5, PSG4, CRYBA2, ANKRD30BL, MRPS33P4, NIPSNAP2, CNBD1, RP11-737F10.1, GYPB, TXNDC8, NMNAT2, ZBED4, PSMA2P2, FIGNL1, GALNT12, RP11-491H9.4, RP11-528A10.1, CIBAR2, RPS12P5, IMPG1, DISP3, RP4-560B9.6, RP11-329J18.4,
RPL5P13, PYGL, RP1-95L4.2, KRT16P6, NOP56P2, GPR52, OR2A7, CEACAMP10, RP11-344N10.4, KLF7P1, HMGN2P10, OR4F15, ZNRF2P3, DLG1, RP11-315D13.1, AC009961.5, AMOTL1, AC006014.8, CYP4F10P, BNIP3P38, VCX2, SHOC1, WNT10A, RP11-299L17.1, BCAM,
MTCL2, RP11-10E6.1, RP3-425C14.7, DPY19L2P1, GNAO1, RP11-443F16.1, SERPINE1, NDUFAF4P4, SACK1B, SUMF2, BRWD3, KRT9, GALNT18, RP11-986E7.2, TAS2R40, AC007000.10, CEACAMP8, RP11-34P13.15, RAB19, KCNK10, CEACAMP11, RP11-673D15.7, OR9A2, PRB3, GPRIN1,
GFI1, CEACAMP4, APMAP, RAD54B, AC139103.1, UBR5, BSNDP1, TUBA3C, RP11-554D14.3, MTND1P36, CKAP5, AC096664.2, PDZD2, RP11-758N13.3, KRT16P2, RP11-395A23.1, AC006026.12, TRIM6, AC024067.1, RP11-489M13.3, NLRP10, MAG, HSPE1P28, BMP2KL, RPL19P14,
MUSK, BBOX1, THEM5, OSBPL9P4, SAMD9, RP11-615I2.3, KCNS1, DNAH11, AL590762.10, RP4-620E11.4, CALB1, CTAGE4, RP11-21M7.2, SPIN4, SLCO6A1, TCAM1P, EIF1P7, SRMP2, DLK2, MTND5P26, FABP7P1, DEK, PAK6, CCT6A, MTCYBP32,
ATAD2, TVP23CP1, CXADRP2, MTCO1P6, BIRC2, ZNF725P, AL590762.11, RUNX2, ANLN, RP3-399J4.4, KRTAP21-4P, CSH2, RP11-287D1.3, SMC1B, SPATA46, CDC42BPB, MTND4P32, RP11-64D22.1, MTAPP2, BSNDP2, AKIRIN1P2, MTMR4, ABHD12, FIGN, SYCP2,
SPDYE9, GAPDHP36, NETO2, RP11-406H23.5, MTCO2P19, TMEM256P2, CIT, PLXNB2, RP11-351O1.4, TOP2A, VIT, CHM, UBE2V1P1, INA, CTAGE8, KIF14, RP11-586E1.1, PAIP2B, ANKRD34C, PLCB3, KLK8, MROH6, TUBB4AP1, CXADR, TNPO1P3
